Organism: Xenopus laevis
Source: Gene Ontology annotations
Aspect: cellular component
Evidence codes: IEA electronic annotation

Genes annotated directly: part of, IEA (4):
pop7.L, pop7.S, pop1.L, rpp38.S

GO term: nucleolar ribonuclease P complex
A ribonuclease P complex located in the nucleolus of a eukaryotic cell, where it catalyzes the 5' endonucleolytic cleavage of precursor tRNAs to yield mature tRNAs. Eukaryotic nucleolar ribonuclease P complexes generally contain a single RNA molecule that is necessary but not sufficient for catalysis, and several protein molecules.
Identifier: GO:0005655
Synonyms: nucleolar RNase P complex
Parent terms: is a multimeric ribonuclease P complex; is a nuclear protein-containing complex; part of nucleolus
